Organism: Mus musculus (genes given as human orthologs)
Source: Harmonizome dataset WikiPathways Pathways 2014
Set type: pathway

Genes (12):
- ASPA (aspartoacylase)
- GAD2 (glutamate decarboxylase 2)
- GOT2 (glutamic-oxaloacetic transaminase 2)
- AGXT (alanine--glyoxylate aminotransferase)
- ASS1 (argininosuccinate synthase 1)
- GAD1 (glutamate decarboxylase 1)
- GPT (glutamic--pyruvic transaminase)
- GOT1 (glutamic-oxaloacetic transaminase 1)
- DARS1 (aspartyl-tRNA synthetase 1)
- ASL (argininosuccinate lyase)
- ABAT (4-aminobutyrate aminotransferase)
- PC (pyruvate carboxylase)

Set: Alanine and aspartate metabolism(Mus musculus)
Link: http://www.wikipathways.org/instance/WP240_r69071
